peripheral vascular disease
Homo sapiens, Harmonizome dataset DISEASES Text-mining Gene-Disease Association Evidence Scores

A vascular disease that is characterized by obstruction of larger arteries not within the coronary, aortic arch vasculature, or brain. (Human Disease Ontology, DOID_341)

Set type: disease
Association: gene-disease associations from automated text-mining of biomedical literature
Measurement: association by text-mining

Genes (1510):
APOE, APOB, SERPING1, CRP, LDLR, LPA, VCAM1, APOA1, SCARB1, ICAM1, ABCA1, KNG1, CCL2, COG2, CETP, INS, PON1, NOS3, ACE, OLR1, SELE, SCARB2, CD36, LPL, IL6,
TNF, C1S, ABCG1, PPARG, SELP, CA8, VWF, PLG, PPARA, LCAT, SERPINE1, ALB, MMP9, F3, DECR1, ACVRL1, F12, KLKB1, CD40LG, SOD2, LEP, APOA2, PLA2G7, TLR4, PLAT,
FCER1A, HSPD1, APOC3, RETN, HMGCR, EDN1, PLTP, IL1B, ITPKC, PLA2G1B, SCN9A, THBD, MMP2, MPO, AKT1, HRH1, CD40, FABP4, LIPG, GPX1, CCR2, CD68, CAT, MTHFR, SERPINC1,
AGER, GPX4, GPX5, TGFB1, CYP7A1, PDGFB, HMOX1, ATP1A1, PCSK9, ABCG5, JUN, CYBA, PON2, C1R, F7, CD79A, SPP1, TLR2, ITGA2B, C5AR1, TNFRSF11B, NR1H3, SERPINA4, CXCL8, MMP1,
PON3, FN1, MTTP, CST3, IGF1, ENG, CX3CR1, NOX1, NAMPT, PTGS2, NOTCH3, SOAT1, AHSG, ABCG8, BGN, FGF2, NOTCH4, PPBP, CD4, NOX4, APOH, CD63, UTS2, ALOX5, IL10,
ESAM, PF4, SREBF2, MMP3, F2, MBTPS1, TFPI, NFKBIA, CEL, SREBF1, CADM1, SOX18, MAPK3, GJA4, IL18, AGTR1, XPNPEP2, BCHE, PLA2G10, AGT, RAC3, KLF2, RAC1, TIMP1, TAC1,
KL, CTSS, LOX, CAV1, AAAS, EDNRA, IL2, REN, ITGAM, VEGFA, PLA2G2A, F8, CCR5, SIRT1, CMA1, SERPINB1, HCAR2, BAK1, NPC1L1, SAA1, MYOCD, LIPC, APOM, NR1H4, PGF,
PRTN3, TAGLN, CXCL16, ESR1, EGR1, PTGIR, CYP27A1, HP, F2R, VCAN, GOT2, HPR, ANXA5, PCDH8, CASP3, CBS, SCD, ELANE, CX3CL1, MS4A2, MGAM, MAPK8, HBA2, ADAMTS2, TPT1,
ATM, PLAU, IL1RN, HABP2, CENPB, F5, MGP, FTH1, FDFT1, PLGLB1, MIF, MEFV, NOS2, HBA1, FTL, FOS, SELPLG, CDH5, SEBOX, MMP12, GHRL, SRC, PTGS1, CSN1S1, IL1A,
ADA2, NLRP3, RNASE3, HBEGF, PDGFA, FGF1, PTH, APOA5, PCNA, ACHE, APOA4, ALOX15, CXCL12, ALOX5AP, HSPA4, NPR1, SERPIND1, KDR, CD34, SOD3, CCN2, GGT1, SCARF1, TIMP2, DUOX1,
GUCY2C, HMGB1, PPARD, SOAT2, ANGPTL3, SELL, USF1, SERPINA12, MAPK14, TNNT2, DUOX2, PROS1, SMUG1, BAX, LIPE, SHBG, CPN1, SCN3A, AOC3, ADIPOR1, CCL13, DCN, CCL5, MYD88, FOXH1,
PTCRA, ECE1, MME, TSPO, MMP14, APOC1, TF, FOXP3, LTB4R, S100A12, PCLAF, RARRES2, MYDGF, PFDN4, ITGB3, TP53, ALPL, GSR, SCN8A, ALPG, ALPP, NOX5, EPHX2, CD163, CARD17P,
STAT3, NAT10, AOC2, TBXAS1, ANGPTL4, MAP9, ITGAE, ADIPOR2, PROM1, SDC2, VLDLR, BGLAP, BDKRB2, TXN, C4A, MSR1, FGF23, INSR, PPIA, HMGA2, SULT2A1, ESR2, PAPPA, THBS1, NPS,
NCEH1, GLB1, CCL3, CD44, ARL6IP5, TNFSF4, NPY, PDGFRB, KCNJ13, RBP4, MAPK7, ITGA2, CP, IRS1, HNMT, PFN4, ITGA4, NFE2L2, APOC2, SERPINF2, PFN1, TGM4, DNAH8, CXCR2, IL17A,
NPPC, LCN2, PLIN2, FASN, TXNL4B, JAK2, SRF, FLT1, GAS6, CXCL10, PTGDS, IL4, LEPR, LMNA, BMP2, TNFRSF1A, ACE2, DPP4, S100A8, TNFRSF1B, PRCP, FCF1, TIMP3, GJA1, PFN2,
S100A9, SGMS2, CCND1, GSTA4, ACAT1, CREB1, UBAP1, UTS2R, ADM, GOT1, SMAD2, CHD1L, PDE5A, POU2F3, FCGR2A, PDGFC, PTAFR, SCAP, AHR, KLF4, DDAH2, PPP1R12A, STAT1, HIF1A, MMP13,
GOLPH3, LTC4S, GSTA1, F11, IL5, SP1, MIXL1, CDK2, PDGFD, GSTA3, GSTA2, CSF2, CDC42, COG1, ITLN1, SORL1, UCP2, WRN, MYH11, ITGAL, SMAD4, DLGAP4, IRF1, ADAMTS7, GET4,
VCL, CALM1, ALOX12, CTSB, CD86, RELA, IL31, ALOX15B, CALM3, CALM2, RAC2, HAS2, AMH, PTGES, DNTT, C3, PRRC2A, HERC1, COL24A1, CH25H, CYSLTR2, CTSK, PTGIS, LTA4H, COX5A,
CD69, ATR, TSPO2, CR1, PLA2G2D, PDZK1, CYSLTR1, CYCS, VIT, AKR1B1, NR3C2, CDKN1A, UCP1, FABP3, F11R, CCR1, MCAM, CNR1, CA6, PPIG, POP5, APOBR, C1QBP, SCN11A, MMP7,
LDLRAP1, PXDNL, MMP8, APLNR, RUNX2, ROCK2, B3GALT4, SORT1, LY96, MRGPRX2, MYLK, LYZ, PELI1, PNPLA2, MTOR, HDC, NR3C1, CPT1A, ADAM15, PDE4D, PLIN1, VWA7, IRAK1, HMGA1, SYK,
CES1, OR10J5, OR3A2, GCH1, BCL2L1, HLA-C, ADAM17, GPIHBP1, COL14A1, ACTG1, CROT, CNPY4, LTA, CYP1A1, NPPA, ACTB, ANGPT1, SOCS3, GNB3, ARB2A, CYP8B1, SAR1A, PARP1, DDR1, SMAD3,
RAP2B, IGFBP3, ADIPOQ, CD59, LBP, GPANK1, FCGR2B, CLPS, RAB1B, ECE2, BLK, CLU, APOF, CHIT1, NINJ2, NR1I2, GPBAR1, SMPD1, CPB2, CXCR3, CXCL1, CCL17, PSMC6, MASP2, P2RY2,
ARF3, MIR145, BSG, NPPB, NR4A1, SCAI, NFAT5, CNR2, DDIT3, PXN, HAMP, CASP9, CD1D, PROCR, ELN, FPR2, FOXO1, HRH2, GPX3, ROCK1, LGALS3, TBXA2R, CD83, TRIB3, CCR7,
IDO1, MLN, VEGFB, TRPC1, NR0B2, CMC1, GGT2P, AEBP1, KRT1, S1PR2, SLC10A2, PIK3C2A, MERTK, CXCR6, EDA, NPR3, POMC, AIF1, CHAT, FGB, CENPS, HADHB, ACACA, TNNI3, IL2RA,
SPARC, DLL1, PINX1, CEP68, S1PR3, FURIN, CD209, SAA2, SMTN, IL20RA, PSMA7, MPV17, DDAH1, MMP25, ANGPT2, SNX24, GAPDH, ACSL1, OSBP, OSM, NGF, WAPL, REL, CD19, KLF10,
MAZ, DNM1, ROCK1P1, SERP1, MED28, PNLIP, CALD1, MOSPD3, PEMT, FASLG, CASR, ABCG4, CDH13, HAS3, RAPGEF2, NFATC3, PIK3CG, KCNN4, ITGB2, AFP, CTH, KLF5, CALCA, ADGRE1, GHSR,
ATF4, ELP1, GCG, CCL21, LIPA, MAPT, SAMD8, ACP3, ARG1, BMP4, TTPA, CTSG, EIF2AK3, CDKN2B, CDKN1B, COL18A1, TNFSF10, APCS, APP, IL33, TGM2, CCL4, FTO, ATP12A, IL1R1,
ATP4A, BDNF, TLR3, PLCG2, TFPI2, VDR, MIR21, XBP1, TG, TCF7L2, MON2, NR4A3, DGAT1, GP6, NLRP14, GPR146, IFNA1, FGF4, GJA5, MYH15, PRKG1, NAA50, ALDH8A1, USP48, CCL3L1,
HPSE, RFC2, TIE1, MAPK9, GDF2, S100B, AXL, TLR1, GLRX, KRTAP10-9, HPX, IRS2, BMPR2, MMD, ARHGEF12, INSIG1, GSTM1, SELENBP1, FGF21, IGF1R, CD80, CD5, CDK4, MB, IGFBP7,
FCGR1A, HAS1, TPM1, FCER2, TRPV1, PLCG1, GUSB, TRAF6, FABP2, PORCN, MDH2, ETV3, SGMS1, DDR2, NPC1, MFGE8, FGD1, MARS1, MAEA, LAT, CES3, BDKRB1, SLC2A9, TNFSF14, ZHX2,
RLBP1, CHI3L1, EPN3, TGFBR1, PIGA, NR1H2, PPP1R14C, MRE11, MDH1, STAB1, G6PD, AGBL1, GSTO1, S1PR1, ADAM10, PHLDB2, IL20RB, TPPP2, NOTCH1, INSIG2, MPST, GSTT4, MIR146A, NCF4, GSTT1,
CYBB, PLIN5, TNC, CNMD, ID3, CTSL, SST, CABIN1, PHACTR1, RAX2, AGXT2, FBLL1, PDCL, ABCA2, TOR2A, ANG, CAMP, GDF15, ARHGAP42, CDKN2A, CHAC1, MRC1, SELENOS, TRAFD1, ADAMTS3,
IRF3, SMPD2, MAP3K5, IGHM, PEX19, FAM111B, FBXL20, CCL19, GP1BA, LRP2, NRG1, TNFSF11, PLIN3, SCN10A, PTPN11, PGRMC1, STAT6, CXCL9, MASP1, UBR5, HSF4, ERN1, PTGDR, PLPP3, ADCY2,
CASP8, KAT5, CFP, OR4F29, ICAM3, CCN1, TRPC3, ANGPTL2, HSPG2, VASP, PLIN4, NAALADL2, FBXL7, TIMP4, MEF2A, LYVE1, CTSC, FLNA, HBE1, IL12B, THBS4, APOL1, TXNIP, CCL23, TTR,
FGFR1, ILK, HLA-B, LRP1B, ANXA7, H6PD, PPARGC1A, C2, MECOM, CD276, CHRNA4, RIMS1, CCL7, S100Z, CCR3, LARGE1, SQLE, PRDX5, CSK, CYP2J2, INPPL1, HPGDS, SIRT2, HDAC9, BRAP,
EGFR, ADD1, PCYOX1, NCAM1, FAT1, PRF1, EDEM2, MTR, HDAC3, TGFBR2, CCL11, RPS6KB1, SDC4, LNX1, CSF1R, TNFRSF12A, SZRD1, MIR221, OR6B2, IRAG1, HSD11B1, HSF1, ABI3BP, MSX2, CTNNA2,
LCK, CDKN2A-AS1, SAMD1, VEGFD, CYP11B2, PRDX6, CTSV, ACRV1, DOCK6, ABCC6, NOXA1, PDC, GLP1R, CENPC, KRTAP1-1, KRTAP1-3, DUSP1, TRPC5, CFB, HSP90AA1, BMP2K, HLA-A, ENPP2, PCSK7, CTSA,
LRP6, WDR1, ARAP3, FBL, IKBKB, IFNA2, MSN, MYEF2, MPIG6B, ELAVL1, ATIC, C5AR2, NDP, KCNK1, ADAMTS4, RAG2, OSBPL9, MEOX2, HLA-DOB, AS3MT, HLA-DRB1, NCR3, LRP8, CISH, SULT4A1,
SEC61A2, KLHDC3, PLA2G4A, FEM1A, BEND7, ADCY8, CPOX, OR10K1, TMEM170A, NEUROD4, CD180, IL3, CEACAM8, SEC61B, PTK2B, DNM2, SLC9A1, NR5A2, GZMB, RFXANK, ATF6, OSBPL8, LMF1, IGHE, INPP5D,
MAF, CD47, CD46, PSEN1, NFE2, KIF6, FAM167A, NTN1, HSPA1B, OPRK1, BCL2, F9, TIPE2, ATOH1, OR10A4, RAB4B, SLC17A3, SF1, KCNN2, NEK3, IRX2-DT, BAG6, SEPTIN1, NOD1, TRPV3,
TLR9, RXRA, CRIP2, IL31RA, SHB, KLK1, EDN3, PATE1, CARTPT, CNN1, AWAT1, ATF3, ATG13, TPO, INA, TGM5, B2M, ADRB3, IGFBP1, AVP, ADRB2, KEAP1, SART1, MAPK1, FST,
MLX, TAP1, LPXN, NOS1AP, CCL8, FABP6, ECI1, EPX, CXCL2, CFI, MAP2K3, H3C13, H3C14, H3C15, SDC1, GPR135, HERC3, MPP2, RNGTT, VEGFC, KALRN, TBX21, MAP2, LSR, VKORC1,
LTF, ADM2, PDGFRA, TMEM18, CTSD, F10, KCNK6, PER1, NFKBIB, DGAT2, ESM1, SERPINA1, CAPN10, LRP5, PDE3A, PALD1, CREG1, FDPS, TXNL1, SP3, POLR3G, AHCY, RHOB, SPHK1, COLQ,
LDB2, HPSE2, SP7, ZKSCAN1, G6PC1, ENTREP3, OCLN, PRDX1, TRPM8, HDAC5, SPTLC2, EZR, ZFHX3, SPINK5, LDB3, ADAMTS1, TNFSF9, TNFSF12, FRMD5, CIB1, PF4V1, PLA2G6, KCNMA1, CYP2C9, PDE1C,
KLF3, CRYZ, SCP2, RYR3, EDNRB, IDE, LIAS, MICA, CXCR1, GCLC, PCSK6, PPA2, CSMD3, CEBPB, GSTM2, C1orf105, ERAS, UBE2Z, PPT1, PTPN1, TLR6, NDUFS4, CSRP2, GJC1, MIR222,
BICC1, TSLP, WNT5A, BANF2, IVD, ABO, PCF11, CAST, AR, NOX3, KCNAB2, CD177, MRS2, EEF1B2, VARS1, RDH11, ADAT3, PTPN12, UTS2B, SNF8, TGS1, STAB2, ZNF263, SLC43A3, CSN3,
FUT2, EDC3, DSG3, PCSK5, FADS2, CDH2, GCLM, CTRL, GCHFR, SYS1, PTPRD, MIR27B, GPR180, LYN, MVK, GPR68, DNMT1, LRPAP1, WDR20, HSPA1A, AADACL3, WIPF2, HRG, CFD, ARRB1,
IL1R2, PAK1, LSM4, CD55, CHST13, ZC3H12C, KCTD20, ACADS, CRH, GPBP1, RDX, IGHV3-30, CMAHP, TOP1, RPS8, PDE1A, TNFRSF4, CAMK2D, BEST3, TMEM258, FIP1L1, KLF15, TPST2, TNFRSF14, NT5E,
IRF6, IFNB1, ZNF23, HNF1A, CYP27C1, SMPDL3A, ENPP1, TRIB1, NOS1, RNASE2, ALK, ANXA2, MYLIP, PIAS1, BRINP3, TMBIM1, CAP1, DLL4, HNRNPAB, NLRP12, SLC22A6, RHO, VIP, NTS, CKLF,
FBXO38, CDC14A, BMPR1A, GLO1, GPER1, CCN4, CEBPD, PGD, SLC17A4, GCAT, GPR37L1, HNF4A, RGS2, BATF3, HAND2, PVALB, PRP4K, S100A6, FABP5, SH2D1A, NFATC1, CLEC5A, CYP2A13, PALLD, SCD5,
FYN, NPC2, RTN3, CAMKK2, AGTR2, IL15, ACOX1, BHMT, SLC6A7, PSD, CD14, TNFSF13B, MBTPS2, TLK1, CARS1, CLP1, MMP10, IL19, TNFRSF25, GPR132, IL22RA1, CLDN5, PEPD, ZNF202, BHLHE22,
MAP1LC3B2, CHKA, RNF149, CPTP, LYPLA2, ACSM2B, CDK5RAP3, HLA-DMA, AAMP, SLC2A1, FGF19, APOBEC1, P2RX3, HDLBP, OGT, SLC35B2, CCL22, ACAP3, RNF168, PRKD1, CMTM7, NEUROD1, HK1, SUOX, IL6ST,
SERPINA10, GSAP, EHF, FOXO4, BLOC1S6, PITX1, SLC17A8, KCNJ10, OR10K2, ERG, ROM1, GIPC1, IKBKG, SLC17A6, AQP12A, PNMA2, LTBP1, GZMM, PRB3, SLC17A7, HTN3, PADI4, LOXL1, OR3A1, CDSN,
OPTC, EFNB2, ICAM4, MFAP2, SNRNP40, SCNN1D, FBLN2, SLC50A1, AQP9, SERPINF1, BCAM, HEXD, NRP1, LTBP3, ADORA2B, GADD45G, LTBP2, FGF10, ODC1, POLL, SLC16A4, ADA, HSPA14, SLC17A5, DDIT4,
RNASE1, SCIN, LIN9, FPR1, CPSF4, BET1, FMOD, EPHB4, PIGF, IGLL5, ACP5, THAP3, RNASEH2A, MYOC, SRM, AQP4, NR2C2, DNASE2, HEY1, FRZB, DHDH, BATF2, HBB, SIX3, GNPTAB,
HBD, FOXD3, JAG1, UCN, LIG4, TRIM21, ACVR2A, ELK4, SNRNP70, VPS9D1, RHOA, SRSF1, APLN, TGFBR3, GPD2, DGCR8, LIG1, GLUL, GRAP2, TRPA1, HES2, PBX2, FOXC2, EDN2, TP53BP1,
ZNF79, UGDH, RUVBL1, NBN, LSS, BMP10, ABCA4, DDOST, SCN2A, NEDD4, PAOX, S100A10, FGFR2, CDK5R1, ITGAV, SETD2, DYNLT1, TAMALIN, MAP3K12, SRY, SLC6A19, SLC7A11, SPAST, SETD1A, SORD,
TMEM11, GNAQ, ITGA1, HTR1F, TSC22D3, F13A1, UBTF, THPO, RAD50, SPRED1, NPAT, FLT4, SLC4A1, BLVRB, NAV1, ACVR1B, XRCC1, GSTP1, CILK1, BCS1L, XRCC3, RUNX3, TERF2, AP1M2, ADORA2A,
PCYT1A, APEX1, CENPF, COL5A1, ADRA1D, AP2M1, CYP11B1, BIK, POLK, KLK5, PDIA3, PDPN, FHL1, ACKR1, MACROH2A1, XRCC2, MCPH1, SOX17, TREX1, COMP, HEY2, MCM8, APTX, CSF3, MTAP,
NAGA, SETX, ABCC1, GPI, KLK3, HGF, PANK2, ARPP21, CDC6, ARRB2, SIL1, CYP3A4, ATXN7, TRAF3, SRCIN1, CDC25B, CALCR, FZD4, APOLD1, EPHA2, SLC8A1, CAPN2, GREM2, PPY, GFAP,
APBB1, PROX1, TGFB2, FEN1, RO60, TPM3, FOXG1, CDC73, CKB, IGFBP5
